Gene set: intermediate filament cytoskeleton
Species: Homo sapiens
Database: Harmonizome dataset COMPARTMENTS Experimental Protein Localization Evidence Scores
Description: Cytoskeletal structure made from intermediate filaments, typically organized in the cytosol as an extended system that stretches from the nuclear envelope to the plasma membrane. Some intermediate filaments run parallel to the cell surface, while others traverse the cytosol; together they form an internal framework that helps support the shape and resilience of the cell. (Gene Ontology, GO_0045111)
Set type: cellular component
Association: protein-cellular component associations by integrating evidence from experimental studies
Measurement: association by data aggregation

Genes (183):
NES, SLC60A2, TMEM131, POFUT3, SLC10A3, ZNF189, VIM, SIRAL1, PTPRE, KRT24, NCSTN, KRT13, PGM2, PLEC, BTD, MPP1, ANKMY2, CANT1, ANAPC4, CD74, ADD1, CLYBL, USP47, PNPLA1, RPAP3,
KRT20, C14orf39, ACVR1C, DHX57, TRIM46, CYB561D2, SLC25A48, CATSPERQ, PCDHB4, SUSD6, MBLAC2, KRT23, DOLPP1, ZNF557, UBE2K, TACC1, PFDN5, FBLN1, FBXO7, CCT8, NEU3, C6orf52, C19orf25, ALS2, PKN2,
DSTYK, PROCA1, RWDD4, N4BP2, BPGM, TGDS, COPA, GTF2E1, SPAG7, RMND5A, GTSF1, CCDC125, CGNL1, CGREF1, RESF1, KIFAP3, BEND2, STUB1, SEC62, HTRA2, OTUD3, NUP35, NEDD4, MYO5B, ZNF573,
YJU2, STXBP4, PCLO, CETN3, ZC3H11A, NYAP2, PKDCC, NELL2, OBI1, CARD10, SERGEF, ZNF175, ITFG1, SMARCA2, COL1A1, AGA, TFPI, WDR37, RNASEH1, TM6SF1, WDR89, KIF2C, PCF11, KIAA1549, SRRM3,
TARS2, DDX60, SPIRE2, SYNE2, CNKSR1, PGS1, KRT2, KRT8, CFAP410, ARL11, MRM3, CLK3, CMTM6, MRPS23, AXL, CCDC59, MIX23, ZNF786, PCYT2, CHID1, USP10, IP6K2, FANCL, PSMD10, EXD2,
PSMB4, PTPN18, PHACTR4, RBM23, ABCB6, ZYG11B, CD99L2, ERCC5, TRIM52, VHL, KIF3C, NFATC4, SLC31A2, TOM1L2, CRTAP, SIRAL2, DHX34, BSDC1, FAM161B, MDN1, QTRT2, STN1, STAG2, ZFC3H1, RBM33,
SPRING1, BRME1, SLC44A2, RAB3IP, SBF2, TTC4, CHD3, EIF1AD, ZFAND6, DNAJA2, ZNF619, NSFL1C, GTPBP10, BCAS4, LAMP2, ERAL1, IPO4, EXOSC4, EXOSC9, BAG2, NDOR1, KIAA0825, PIK3R3, MTRR, CDCP1,
FAAP100, UAP1L1, USPL1, PGM3, ADAM22, DNAJB9, SMG7, ZFP69
